Set: MAGEE1
Species: Homo sapiens
Database: Harmonizome dataset Pathway Commons Protein-Protein Interactions
Description: melanoma antigen family E1. This gene encodes an alpha-dystrobrevin-associated MAGE (melanoma-associated antigen) protein, which is a member of the MAGE family. The protein contains a nuclear localization signal in the N-terminus, 30 12-amino acid repeats beginning at nt 60 with the consensus sequence ASEGPSTSVLPT, and two MAGE domains in the C-terminus. It may play a signaling role in brain, muscle, and peripheral nerve. This gene is located on X chromosome in a region containing loci linked to mental retardation. [provided by RefSeq, Mar 2010] (NCBI Entrez Gene Database, 57692)
Link: http://www.ncbi.nlm.nih.gov/gene/57692
Set type: interacting protein
Association: protein-protein associations from low-throughput or high-throughput protein-protein interaction data
Measurement: association by data aggregation

Genes (6):
- UBC (ubiquitin C)
- USP7 (ubiquitin specific peptidase 7)
- SNTA1 (syntrophin alpha 1)
- TRIM28 (tripartite motif containing 28)
- DTNA (dystrobrevin alpha)
- DTNB (dystrobrevin beta)
